GO term: lactone catabolic process
Species: Gallus gallus
Database: Gene Ontology annotations
Description: The chemical reactions and pathways resulting in the breakdown of lactone.
Identifier: GO:1901335
Synonyms: lactone breakdown; lactone catabolism; lactone degradation
Parent terms: is a catabolic process; is a lactone metabolic process
Aspect: biological process
Evidence codes: IBA biological aspect of ancestor

Genes annotated directly (1):
- PON1 (paraoxonase 1): involved in, IBA
